# autoimmune disease of blood

Organism: Xenopus tropicalis
Source: Alliance of Genome Resources disease annotations
Evidence codes: IEA electronic annotation

An autoimmune disease that is the abnormal functioning of the immune system that causes your immune system to produce antibodies or T cells against cells and/or tissues in the blood.

Associated genes (6):
- LOC100486030 (glycoprotein-N-acetylgalactosamine 3-beta-galactosyltransferase 1): implicated via orthology, IEA based on C1GalTA (Dme)
- XB5871033 (provisional ortholog of core 1 synthase, glycoprotein-N-acetylgalactosamine 3-beta-galactosyltransferase 1): implicated via orthology, IEA based on C1GalTA (Dme)
- LOC100486323 (glycoprotein-N-acetylgalactosamine 3-beta-galactosyltransferase 1): implicated via orthology, IEA based on C1GalTA (Dme)
- LOC100485879 (glycoprotein-N-acetylgalactosamine 3-beta-galactosyltransferase 1): implicated via orthology, IEA based on C1GalTA (Dme)
- LOC100486174 (glycoprotein-N-acetylgalactosamine 3-beta-galactosyltransferase 1): implicated via orthology, IEA based on C1GalTA (Dme)
- c1galt1 (core 1 synthase, glycoprotein-N-acetylgalactosamine 3-beta-galactosyltransferase 1): implicated via orthology, IEA based on C1GalTA (Dme)

Further genes annotated to more specific terms (30):
- cd40 (CD40 molecule, TNF receptor superfamily member 5)
- LOC100494132 (Fc receptor-like protein 6)
- cd86 (T-lymphocyte activation antigen CD86)
- fas (Fas cell surface death receptor)
- cd36l (CD36 molecule (thrombospondin receptor)-like)
- LOC116406858 (high affinity immunoglobulin gamma Fc receptor I-like)
- fcgr1 (Fc receptor, IgG, high affinity I)
- ctla4 (cytotoxic T-lymphocyte associated protein 4)
- mhc2-dab (major histocompatibility complex, class II, DA beta)
- LOC116406860 (Fc receptor-like protein 3)
- itgb3 (integrin subunit beta 3)
- igf1 (insulin like growth factor 1)
- XB5960289 (provisional ortholog of Fc receptor like 4)
- alb (albumin)
- cd40lg (CD40 ligand (TNF superfamily, member 5, hyper-IgM syndrome))
- il10 (interleukin 10)
- LOC100494460 (Fc receptor-like protein 2)
- fcrlb (Fc receptor like B)
- vtn (vitronectin)
- tgfb1 (transforming growth factor beta 1)
- LOC100496716 (interleukin-18)
- ccr2 (chemokine (C-C motif) receptor 2)
- il18 (interleukin 18 gene 1)
- cd36 (CD36 molecule (CD36 blood group))
- LOC100497748 (thrombomodulin)
- dnmt3a (DNA (cytosine-5-)-methyltransferase 3 alpha)
- fcrla (high affinity immunoglobulin gamma Fc receptor I)
- plat (plasminogen activator, tissue)
- ptpn22 (protein tyrosine phosphatase non-receptor type 22)
- thbd (thrombomodulin)

Identifier: DOID:0060050
Parent terms: is a autoimmune disease
Child terms with annotated genes: granulomatosis with polyangiitis (10); autoimmune hemolytic anemia (1); primary thrombocytopenia (22)
